Organism: Drosophila melanogaster
Source: Alliance of Genome Resources curated wild-type expression

Genes expressed here (1):
- waw (waclaw): (adult stage, in situ reporter) PMID:10781948

Further genes annotated to more specific terms (23):
- cad (caudal)
- Abd-B (Abdominal B)
- y (yellow)
- Parp1 (Poly-(ADP-ribose) polymerase 1)
- L (Lobe)
- bi (bifid)
- e (ebony)
- ine (inebriated)
- smid (smallminded)
- mthl1 (methuselah-like 1)
- Fhos (Formin homology 2 domain containing)
- 18w (18 wheeler)
- Gmap (Golgi microtubule-associated protein)
- NaCP60E (Na channel protein 60E)
- Gr68a (Gustatory receptor 68a)
- pit (pitchoune)
- Cyp49a1 (Cytochrome P450 49a1)
- wg (wingless)
- hry (hairy)
- ptc (patched)
- dsx (doublesex)
- elav (embryonic lethal abnormal vision)
- Dll (Distal-less)

Structure: adult external abdomen
The external integumentary structures that make up the surface of the adult abdomen.
Identifier: FBbt:00004788
Parent terms: is a tagmatic subdivision of integument; part of adult abdomen; part of adult integumentary system
Child terms with annotated genes: abdominal tergite (17); abdominal sternite (5); pleural membrane (2); analia (18)
